# positive regulation of neurogenesis

Organism: Danio rerio
Source: Gene Ontology annotations
Aspect: biological process
Evidence codes: IBA biological aspect of ancestor; IEA electronic annotation; IMP mutant phenotype

Any process that activates or increases the frequency, rate or extent of neurogenesis, the generation of cells within the nervous system.

Genes annotated directly (11):
- alk (ALK receptor tyrosine kinase): involved in, IMP PMID:23667670
- atoh7 (atonal bHLH transcription factor 7): acts upstream of or within, IMP PMID:11430806; IMP PMID:18653554
- fgf19 (fibroblast growth factor 19): acts upstream of or within, IMP PMID:16256099
- fgf3 (fibroblast growth factor 3): acts upstream of or within, IMP PMID:16077091
- gata3 (GATA binding protein 3): involved in, IMP (occurs in telencephalon) PMID:23168169
- hdac1 (histone deacetylase 1): acts upstream of or within, IMP PMID:15169759
- lef1 (lymphoid enhancer binding factor 1): acts upstream of or within, IMP PMID:22975330
- neurod4 (neuronal differentiation 4): acts upstream of or within, IMP PMID:12890499
- neurod6a (neuronal differentiation 6a): acts upstream of or within, IMP PMID:12044886
- numbl (NUMB like endocytic adaptor protein): involved in, IBA; IEA
- znf335 (zinc finger protein 335): involved in, IBA

Further genes annotated to more specific terms (25):
caprin2, cdh2, chd7, chodl, dhrs12la, dscamb, fxr1, jupa, l1cama, l1camb, metrn, mxra5a, neurl1aa, neurl1ab, nsmfb, obsl1b, plxnb1a, plxnb3, plxnc1, shtn1, spast, stat3, swap70b, tenm4, znf16l

Identifier: GO:0050769
Synonyms: up regulation of neurogenesis; up-regulation of neurogenesis; upregulation of neurogenesis
Parent terms: is a positive regulation of cell development; is a regulation of neurogenesis; is a positive regulation of nervous system development
Regulates: positively regulates neurogenesis
Child terms with annotated genes: positive regulation of gliogenesis (6); positive regulation of long-term neuronal synaptic plasticity (3); positive regulation of axonogenesis (14); positive regulation of dendrite morphogenesis (2)
